Gene set: Myeloid Cell Differentiation Block in Leukemia
Species: Homo sapiens
Database: Enrichr library Elsevier Pathway Collection
Set type: genes taking part in a curated pathway
Resource: http://www.transgene.ru/disease-pathways/

Genes (25):
CBFA2T3, CBFB, CEBPA, CSF1R, CSF2RA, CSF3R, FLT3, FLT3LG, GATA1, GRB2, HRAS, KRAS, MAP2K2, MAPK1, MECOM, MYC, MYH11, NCOR1, NRAS, RAF1, RUNX1, RUNX1T1, SHC1, SOS1, SPI1
